Organism: Homo sapiens
Source: Enrichr library PFOCR Pathways 2023
Set type: genes read from a pathway figure of a published paper
Resource: https://pfocr.wikipathways.org/

Genes (10):
LAMB1, JUN, EGFR, HGF, PDGFRA, SRC, KRT19, UNK, EGF, MET

Gene list: PMC7768132 F3
Study: PMC7768132
